Organism: Homo sapiens
Source: Gene Ontology annotations
Aspect: biological process
Evidence codes: IDA direct assay; IEA electronic annotation; IEP expression pattern; IMP mutant phenotype; ISS sequence or structural similarity; NAS non-traceable author statement; TAS traceable author statement

Genes annotated directly (33):
- CREBRF (CREB3 regulatory factor): involved in, IEA
- DDIT3 (DNA damage inducible transcript 3): involved in, IDA PMID:18940792
- DERL1 (derlin 1): acts upstream of or within, IMP PMID:15215855
- DNAJA1 (DnaJ heat shock protein family (Hsp40) member A1): involved in, TAS PMID:8334160
- DNAJB1 (DnaJ heat shock protein family (Hsp40) member B1): involved in, TAS PMID:8975727; IEA
- DNAJB2 (DnaJ heat shock protein family (Hsp40) member B2): involved in, TAS PMID:1599432
- DNAJB4 (DnaJ heat shock protein family (Hsp40) member B4): involved in, TAS PMID:9546042; IEA
- DNAJB5 (DnaJ heat shock protein family (Hsp40) member B5): involved in, IEP PMID:10570961; IEA
- DNAJC4 (DnaJ heat shock protein family (Hsp40) member C4): involved in, TAS PMID:9473517
- ERP44 (endoplasmic reticulum protein 44): involved in, IDA PMID:11847130
- HERPUD1 (homocysteine inducible ER protein with ubiquitin like domain 1): involved in, IEP PMID:10708769; IEP PMID:10922362
- HSP90AA1 (heat shock protein 90 alpha family class A member 1): involved in, NAS PMID:2527334
- HSP90AB1 (heat shock protein 90 alpha family class B member 1): involved in, NAS PMID:2768249
- HSPA1A (heat shock protein family A (Hsp70) member 1A): involved in, IDA PMID:10859165
- HSPA1L (heat shock protein family A (Hsp70) member 1 like): involved in, TAS PMID:9685725
- HSPA2 (heat shock protein family A (Hsp70) member 2): involved in, TAS PMID:7829106; IEA
- HSPA4 (heat shock protein family A (Hsp70) member 4): involved in, NAS PMID:8335910
- HSPA4L (heat shock protein family A (Hsp70) member 4 like): involved in, TAS PMID:10524232; ISS
- HSPA6 (heat shock protein family A (Hsp70) member 6): involved in, TAS PMID:2327978; IEA
- HSPA8 (heat shock protein family A (Hsp70) member 8): involved in, NAS PMID:11093761
- HSPB1 (heat shock protein family B (small) member 1): involved in, TAS PMID:10859165; NAS PMID:1560006
- HSPB2 (heat shock protein family B (small) member 2): involved in, NAS PMID:9344664
- HSPB3 (heat shock protein family B (small) member 3): involved in, TAS PMID:8972725; TAS PMID:9858786
- HSPB7 (heat shock protein family B (small) member 7): involved in, TAS PMID:10593960
- HSPD1 (heat shock protein family D (Hsp60) member 1): involved in, IDA PMID:11050098
- HSPE1 (heat shock protein family E (Hsp10) member 1): involved in, TAS PMID:7698325
- HSPH1 (heat shock protein family H (Hsp110) member 1): involved in, TAS PMID:9931472
- JKAMP (JNK1/MAPK8 associated membrane protein): involved in, IEA
- PRKN (parkin RBR E3 ubiquitin protein ligase): involved in, IEA
- SERPINH1 (serpin family H member 1): involved in, TAS PMID:10023073; TAS PMID:1309665
- STT3B (STT3 oligosaccharyltransferase complex catalytic subunit B): involved in, IMP PMID:19167329; IMP PMID:22607976
- TOR1B (torsin family 1 member B): involved in, TAS PMID:10644435
- TRAM1 (translocation associated membrane protein 1): involved in, IMP PMID:20430023

Further genes annotated to more specific terms (73):
- HSF1 (heat shock transcription factor 1)
- DERL3 (derlin 3)
- PARP8 (poly(ADP-ribose) polymerase family member 8)
- CREBZF (CREB/ATF bZIP transcription factor)
- ASB11 (ankyrin repeat and SOCS box containing 11)
- ATF4 (activating transcription factor 4)
- MANF (mesencephalic astrocyte derived neurotrophic factor)
- HSPA5 (heat shock protein family A (Hsp70) member 5)
- NFE2L2 (NFE2 like bZIP transcription factor 2)
- AATF (apoptosis antagonizing transcription factor)
- MBTPS2 (membrane bound transcription factor peptidase, site 2)
- RHBDD2 (rhomboid domain containing 2)
- TM7SF3 (transmembrane 7 superfamily member 3)
- EDEM2 (ER degradation enhancing alpha-mannosidase like protein 2)
- AGR2 (anterior gradient 2, protein disulphide isomerase family member)
- SERP1 (stress associated endoplasmic reticulum protein 1)
- DNAJC3 (DnaJ heat shock protein family (Hsp40) member C3)
- PRNP (prion protein (Kanno blood group))
- ATF6B (activating transcription factor 6 beta)
- BAK1 (BCL2 antagonist/killer 1)
- BAX (BCL2 associated X, apoptosis regulator)
- OS9 (OS9 endoplasmic reticulum lectin)
- HSPB8 (heat shock protein family B (small) member 8)
- ERLEC1 (endoplasmic reticulum lectin 1)
- RNF7 (ring finger protein 7)
- ERN1 (endoplasmic reticulum to nucleus signaling 1)
- PARP6 (poly(ADP-ribose) polymerase family member 6)
- BHLHA15 (basic helix-loop-helix family member a15)
- AMFR (autocrine motility factor receptor)
- TMTC4 (transmembrane O-mannosyltransferase targeting cadherins 4)
- BAG3 (BAG cochaperone 3)
- XBP1 (X-box binding protein 1)
- QRICH1 (glutamine rich 1)
- PTPN1 (protein tyrosine phosphatase non-receptor type 1)
- ERMP1 (endoplasmic reticulum metallopeptidase 1)
- RHBDD1 (rhomboid domain containing 1)
- TSLIG1 (tRNA splicing ligase complex subunit 1)
- ERO1A (endoplasmic reticulum oxidoreductase 1 alpha)
- VCP (valosin containing protein)
- CDK5RAP3 (CDK5 regulatory subunit associated protein 3)
- ERN2 (endoplasmic reticulum to nucleus signaling 2)
- HERPUD2 (HERPUD family member 2)
- TBL2 (transducin beta like 2)
- RTCB (RNA 2',3'-cyclic phosphate and 5'-OH ligase)
- TMBIM6 (transmembrane BAX inhibitor motif containing 6)
- PARP16 (poly(ADP-ribose) polymerase family member 16)
- DERL2 (derlin 2)
- DNAJC10 (DnaJ heat shock protein family (Hsp40) member C10)
- ABCB10 (ATP binding cassette subfamily B member 10)
- RPAP2 (RNA polymerase II associated protein 2)
- ATF3 (activating transcription factor 3)
- DAB2IP (DAB2 interacting protein)
- CREB3 (cAMP responsive element binding protein 3)
- ERO1B (endoplasmic reticulum oxidoreductase 1 beta)
- MBTPS1 (membrane bound transcription factor peptidase, site 1)
- SERP2 (stress associated endoplasmic reticulum protein family member 2)
- EIF2S1 (eukaryotic translation initiation factor 2 subunit alpha)
- EDEM3 (ER degradation enhancing alpha-mannosidase like protein 3)
- SELENOS (selenoprotein S)
- STUB1 (STIP1 homology and U-box containing protein 1)
- CTH (cystathionine gamma-lyase)
- PACRG (parkin coregulated)
- TMBIM4 (transmembrane BAX inhibitor motif containing 4)
- WFS1 (wolframin ER transmembrane glycoprotein)
- EIF2AK3 (eukaryotic translation initiation factor 2 alpha kinase 3)
- CREB3L1 (cAMP responsive element binding protein 3 like 1)
- VAPB (VAMP associated protein B and C)
- PIAS2 (protein inhibitor of activated STAT 2)
- OPTN (optineurin)
- DAXX (death domain associated protein)
- SIRT1 (sirtuin 1)
- YOD1 (YOD1 deubiquitinase)
- ATF6 (activating transcription factor 6)

GO term: response to unfolded protein
Any process that results in a change in state or activity of a cell or an organism (in terms of movement, secretion, enzyme production, gene expression, etc.) as a result of an unfolded protein stimulus.
Identifier: GO:0006986
Parent terms: is a response to topologically incorrect protein
Child terms with annotated genes: cellular response to unfolded protein (79)
